Set: Skin - Not Sun Exposed (Suprapubic) Male 60-69
Species: Homo sapiens
Database: Enrichr library GTEx Tissues V8 2023
Set type: genes expressed above or below average in a tissue or tissue sample
Resource: https://gtexportal.org/home/

Up-regulated or higher (100):
- PERP (p53 apoptosis effector related to PMP22)
- KRT10 (keratin 10)
- ARHGEF19 (Rho guanine nucleotide exchange factor 19)
- KRT1 (keratin 1)
- MFSD2A (MFSD2 lysolipid transporter A, lysophospholipid)
- ADGRF2P (adhesion G protein-coupled receptor F2, pseudogene)
- TFAP2A (transcription factor AP-2 alpha)
- CDHR1 (cadherin related family member 1)
- TP63 (tumor protein p63)
- SACK1B (scaffolding CK1 anchoring protein B)
- DMKN (dermokine)
- KRT80 (keratin 80)
- CLDN1 (claudin 1)
- LGALSL (galectin like)
- GATA3 (GATA binding protein 3)
- KRTDAP (keratinocyte differentiation associated protein)
- ZNF750 (zinc finger protein 750)
- ETV3 (ETS variant transcription factor 3)
- ANXA8L1 (annexin A8 like 1)
- DLX3 (distal-less homeobox 3)
- TNFRSF19 (TNF receptor superfamily member 19)
- CARD18 (caspase recruitment domain family member 18)
- WFDC5 (WAP four-disulfide core domain 5)
- ZNF273 (zinc finger protein 273)
- RDH12 (retinol dehydrogenase 12)
- THEM5 (thioesterase superfamily member 5)
- FOXN1 (forkhead box N1)
- VANGL2 (VANGL planar cell polarity protein 2)
- IGFL3 (IGF like family member 3)
- KRT77 (keratin 77)
- SPTSSB (serine palmitoyltransferase small subunit B)
- KREMEN2 (kringle containing transmembrane protein 2)
- IRX3 (iroquois homeobox 3)
- KCNK7 (potassium two pore domain channel subfamily K member 7)
- IGFL2 (IGF like family member 2)
- EXPH5 (exophilin 5)
- SLC39A2 (solute carrier family 39 member 2)
- NKPD1 (NTPase KAP family P-loop domain containing 1)
- VAV3 (vav guanine nucleotide exchange factor 3)
- CENPP (centromere protein P)
- RAB7B (RAB7B, member RAS oncogene family)
- IL20RA (interleukin 20 receptor subunit alpha)
- ANKRD35 (ankyrin repeat domain 35)
- CXADR (CXADR cell adhesion molecule)
- NECTIN4 (nectin cell adhesion molecule 4)
- IRF6 (interferon regulatory factor 6)
- HLA-DQB2 (major histocompatibility complex, class II, DQ beta 2)
- CST6 (cystatin E/M)
- LYPD6B (LY6/PLAUR domain containing 6B)
- BICD2 (BICD cargo adaptor 2)
- TFAP2C (transcription factor AP-2 gamma)
- RNF39 (ring finger protein 39)
- PPP1R13L (protein phosphatase 1 regulatory subunit 13 like)
- COL17A1 (collagen type XVII alpha 1 chain)
- WNT7B (Wnt family member 7B)
- AADACL2 (arylacetamide deacetylase like 2)
- PNPLA1 (patatin like domain 1, omega-hydroxyceramide transacylase)
- WNT4 (Wnt family member 4)
- KLRF2 (killer cell lectin like receptor F2)
- PGLYRP4 (peptidoglycan recognition protein 4)
- ADGRF4 (adhesion G protein-coupled receptor F4)
- GJB4 (gap junction protein beta 4)
- BPIFC (BPI fold containing family C)
- DEGS1 (delta 4-desaturase, sphingolipid 1)
- TMEM45A (transmembrane protein 45A)
- WNT16 (Wnt family member 16)
- LAMB4 (laminin subunit beta 4)
- CDX4 (caudal type homeobox 4)
- CLEC2A (C-type lectin domain family 2 member A)
- TNFRSF18 (TNF receptor superfamily member 18)
- LGALS7B (galectin 7B)
- KLC3 (kinesin light chain 3)
- RORA (RAR related orphan receptor A)
- KLF4 (KLF transcription factor 4)
- CCL27 (C-C motif chemokine ligand 27)
- GAL3ST4 (galactose-3-O-sulfotransferase 4)
- CD207 (CD207 molecule)
- PLA2G4F (phospholipase A2 group IVF)
- GJB3 (gap junction protein beta 3)
- LIPK (lipase family member K)
- PARD6G (par-6 family cell polarity regulator gamma)
- NXPH4 (neurexophilin 4)
- EFNA3 (ephrin A3)
- WEE1 (WEE1 G2 checkpoint kinase)
- TINCR (TINCR ubiquitin domain containing)
- POU2F3 (POU class 2 homeobox 3)
- WNT3 (Wnt family member 3)
- COL7A1 (collagen type VII alpha 1 chain)
- TUFT1 (tuftelin 1)
- CAPNS2 (calpain small subunit 2)
- HS3ST6 (heparan sulfate-glucosamine 3-sulfotransferase 6)
- NR1D1 (nuclear receptor subfamily 1 group D member 1)
- IL20RB (interleukin 20 receptor subunit beta)
- KRT14 (keratin 14)
- DSP (desmoplakin)
- HR (HR lysine demethylase and nuclear receptor corepressor)
- IRX4 (iroquois homeobox 4)
- DSC3 (desmocollin 3)
- TMEM254 (transmembrane protein 254)
- NIPAL4 (NIPA like domain containing 4)
